# Paranoia

Organism: Homo sapiens
Source: DisGeNET, all sources
Class: Mental or Behavioral Dysfunction

Score 0.3 or more (11):
- DBH (dopamine beta-hydroxylase)
- AKR1C4 (aldo-keto reductase family 1 member C4)
- SLC6A3 (solute carrier family 6 member 3)
- DNAH8 (dynein axonemal heavy chain 8)
- HLA-A (major histocompatibility complex, class I, A)
- HLA-DRB4 (major histocompatibility complex, class II, DR beta 4)
- HSD3B2 (hydroxy-delta-5-steroid dehydrogenase, 3 beta- and steroid delta-isomerase 2)
- TCF4 (transcription factor 4)
- TYK2 (tyrosine kinase 2)
- ICE2 (interactor of little elongation complex ELL subunit 2)
- MANEA (mannosidase endo-alpha)

Score 0.1 to 0.3 (13):
CPOX, TIMM8A, ECM1, IMPA1, SNCA, TBX1, TBP, DGCR6, ESS2, PLA2G6, DGCR2, DGCR8, PRDM8

Score below 0.1, mostly text-mined (11):
- COMT (catechol-O-methyltransferase)
- BDNF (brain derived neurotrophic factor)
- CHRNA5 (cholinergic receptor nicotinic alpha 5 subunit)
- FKBP5 (FKBP prolyl isomerase 5)
- PER1 (period circadian regulator 1)
- PER2 (period circadian regulator 2)
- RAP1GAP2 (RAP1 GTPase activating protein 2)
- EVL (Enah/Vasp-like)
- CROT (carnitine O-octanoyltransferase)
- SHISAL1 (shisa like 1)
- ZNF804A (zinc finger protein 804A)

UMLS: C1456784
